# triglyceride catabolic process

Organism: Drosophila melanogaster
Source: Gene Ontology annotations
Aspect: biological process
Evidence codes: IBA biological aspect of ancestor; IDA direct assay; IMP mutant phenotype; ISS sequence or structural similarity

The chemical reactions and pathways resulting in the breakdown of a triglyceride, any triester of glycerol.

Genes annotated directly (4):
- dob (doppelganger von brummer): involved in, IBA; ISS PMID:16054079
- Hsl (Hormone-sensitive lipase): involved in, IBA
- bmm (brummer): involved in, IMP PMID:16054079; IBA
- pdgy (pudgy): involved in, IDA PMID:22275878

Identifier: GO:0019433
Synonyms: triacylglycerol catabolic process; triacylglycerol catabolism; triglyceride breakdown; triglyceride catabolism; triglyceride degradation
Parent terms: is a triglyceride metabolic process; is a acylglycerol catabolic process
